Organism: Dictyostelium discoideum
Source: Gene Ontology annotations
Aspect: molecular function
Evidence codes: IBA biological aspect of ancestor

Genes annotated directly: enables, IBA (7):
- DDB_G0273231 (hypothetical protein)
- DDB_G0275091 (hypothetical protein)
- DDB_G0273679 (hypothetical protein)
- bdp1 (myb domain-containing protein)
- mybL (hypothetical protein)
- DDB_G0274687 (hypothetical protein)
- brf1 (TATA box-binding protein-associated factor, RNA polymerase III, subunit 2)

GO term: RNA polymerase III type 3 promoter sequence-specific DNA binding
Binding to a sequence of DNA that is a part of a type 3 promoter that controls transcription by RNA polymerase III (Pol III). A type 3 Pol III promoter is composed of elements upstream of the transcription start site, including a TATA box. The human U6 snRNA gene has a type 3 promoter. Type 3 Pol III promoters have not been observed in S. cerevisiae.
Identifier: GO:0001006
Parent terms: is a RNA polymerase III cis-regulatory region sequence-specific DNA binding
